# telomere cap complex

Organism: Canis lupus familiaris
Source: Gene Ontology annotations
Aspect: cellular component
Evidence codes: IEA electronic annotation

A complex of DNA and protein located at the end of a linear chromosome that protects and stabilizes a linear chromosome.

Genes annotated directly (1):
- TERF2 (telomeric repeat binding factor 2): part of, IEA

Further genes annotated to more specific terms (9):
ACD, CTC1, POT1, STN1, TEN1, TERB1, TERF1, TERF2IP, TINF2

Identifier: GO:0000782
Parent terms: is a protein-DNA complex; part of chromosome, telomeric repeat region
Child terms with annotated genes: nuclear telomere cap complex (10)
